Disease: Burkholderia Infections
Species: Rattus norvegicus
Database: Rat Genome Database disease ontology annotations
Description: Infections with bacteria of the genus BURKHOLDERIA.
Identifier: DOID:9000739
Synonyms: Burkholderia Infection
Parent terms: is a Gram-Negative Bacterial Infections
Child terms with annotated genes: melioidosis (6)
Evidence codes: ISO sequence orthology

Genes annotated directly (2):
- Cftr (CF transmembrane conductance regulator): ISO PMID:28756021
- Slc26a9 (solute carrier family 26 member 9): ISO PMID:28756021

Further genes annotated to more specific terms (6):
Ifna1, Irak3, Plaur, Serpinf1, Tlr5, Trem1
